Organism: Homo sapiens
Source: GenCC gene-disease validity submissions

Genes (1):
- FGFR2 (fibroblast growth factor receptor 2): definitive (autosomal dominant, Ambry Genetics); definitive (autosomal dominant, ClinGen) PMID:7655462 PMID:7874170; strong (autosomal dominant, Genomics England PanelApp); supportive (autosomal dominant, Orphanet) PMID:20301628; 2 more

Disease: Crouzon syndrome
Identifier: MONDO:0007405
